Organism: Mus musculus
Source: Gene Ontology annotations
Aspect: molecular function
Evidence codes: EXP inferred from experiment; IBA biological aspect of ancestor; IDA direct assay; IEA electronic annotation; IMP mutant phenotype; ISO sequence orthology; ISS sequence or structural similarity

Genes annotated directly (11):
- Kif14 (kinesin family member 14): enables, IDA PMID:24949858
- Kif15 (kinesin family member 15): enables, ISS
- Kif16b (kinesin family member 16B): enables, ISS; IBA; ISO
- Kif18a (kinesin family member 18A): enables, ISS; IBA; IEA; ISO
- Kif19a (kinesin family member 19A): enables, IDA PMID:23168168
- Kif1a (kinesin family member 1A): enables, IDA PMID:12891363; IEA; IBA
- Kif1b (kinesin family member 1B): enables, EXP PMID:11389829; EXP PMID:7528108; IMP PMID:11389829; IDA PMID:7528108; 3 more
- Kif20b (kinesin family member 20B): enables, ISS; IEA; ISO
- Kif21a (kinesin family member 21A): enables, ISS; IEA; ISO
- Kif5a (kinesin family member 5A): enables, IEA; ISS; IBA
- Kif5c (kinesin family member 5C): enables, IBA; IEA

Genes annotated directly: enables, IBA (6):
- Kif11 (kinesin family member 11)
- Kif17 (kinesin family member 17)
- Kif18b (kinesin family member 18B)
- Kif1c (kinesin family member 1C)
- Kif5b (kinesin family member 5B)
- Kifc2 (kinesin family member C2)

GO term: plus-end-directed microtubule motor activity
A motor activity that generates movement along a microtubule toward the plus end, driven by ATP hydrolysis.
Identifier: GO:0008574
Synonyms: ATP-dependent microtubule motor activity, plus-end-directed; ATP-dependent plus-end-directed microtubule motor activity; microtubule motor activity, plus-end-directed; plus-end-directed ATP-dependent microtubule motor activity
Parent terms: is a microtubule motor activity
